# amide biosynthetic process (GO:0043604)

Organism: Drosophila melanogaster
Source: FlyEnrichr library GO Biological Process 2018
Set type: genes annotated to a Gene Ontology biological process

Genes (11):
AsnS, CG13551, CG15533, CG15534, CG17486, ifc, Mthfs, r, schlank, SMSr, Uro
